Organism: Homo sapiens
Source: miEAA, GO Annotations indirect mature

microRNAs (196):
hsa-miR-200b-5p, hsa-miR-7108-5p, hsa-miR-6756-3p, hsa-miR-25-3p, hsa-miR-7161-3p, hsa-miR-6740-5p, hsa-miR-1238-3p, hsa-miR-381-3p, hsa-miR-6735-3p, hsa-miR-100-3p, hsa-miR-7843-5p, hsa-miR-4433a-3p, hsa-miR-603, hsa-miR-4722-3p, hsa-miR-4685-3p, hsa-miR-6845-3p, hsa-miR-6755-3p, hsa-miR-1273h-3p, hsa-miR-203a-3p, hsa-miR-545-3p, hsa-miR-3127-3p, hsa-miR-93-5p, hsa-miR-367-3p, hsa-miR-6780a-3p, hsa-miR-214-3p,
hsa-miR-484, hsa-miR-20b-5p, hsa-miR-3918, hsa-miR-369-3p, hsa-miR-92a-3p, hsa-miR-374a-5p, hsa-miR-98-5p, hsa-miR-1202, hsa-miR-219a-1-3p, hsa-miR-4659b-3p, hsa-miR-338-5p, hsa-miR-497-5p, hsa-miR-1229-3p, hsa-miR-215-5p, hsa-miR-5692b, hsa-miR-130b-3p, hsa-miR-7856-5p, hsa-miR-520g-3p, hsa-miR-3177-5p, hsa-miR-3155a, hsa-miR-501-5p, hsa-miR-98-3p, hsa-miR-130a-3p, hsa-let-7a-3p, hsa-miR-3973,
hsa-miR-519d-3p, hsa-miR-9-5p, hsa-miR-375-3p, hsa-miR-363-3p, hsa-miR-595, hsa-miR-3972, hsa-miR-6879-5p, hsa-miR-6836-5p, hsa-miR-195-5p, hsa-miR-192-5p, hsa-miR-4632-5p, hsa-miR-4524a-5p, hsa-miR-21-5p, hsa-miR-654-3p, hsa-let-7c-5p, hsa-miR-646, hsa-miR-200c-3p, hsa-miR-29a-3p, hsa-miR-544a, hsa-miR-4530, hsa-miR-4639-3p, hsa-miR-6735-5p, hsa-miR-216a-5p, hsa-miR-31-5p, hsa-miR-3126-5p,
hsa-miR-154-3p, hsa-miR-573, hsa-let-7c-3p, hsa-miR-3155b, hsa-miR-335-5p, hsa-miR-3616-5p, hsa-miR-663b, hsa-miR-6769b-3p, hsa-miR-7111-3p, hsa-miR-217-5p, hsa-miR-124-3p, hsa-miR-7160-3p, hsa-miR-4768-3p, hsa-miR-503-5p, hsa-miR-8066, hsa-miR-761, hsa-miR-26b-5p, hsa-miR-3664-3p, hsa-miR-6727-3p, hsa-miR-4775, hsa-miR-670-3p, hsa-miR-15a-5p, hsa-miR-1305, hsa-miR-92b-3p, hsa-miR-3183,
hsa-miR-106b-5p, hsa-miR-4691-5p, hsa-miR-8485, hsa-let-7f-1-3p, hsa-miR-374b-3p, hsa-miR-6875-5p, hsa-miR-4438, hsa-miR-3909, hsa-miR-15b-5p, hsa-miR-200a-5p, hsa-miR-493-3p, hsa-miR-33a-3p, hsa-miR-218-5p, hsa-miR-7110-3p, hsa-miR-5692c, hsa-miR-3658, hsa-miR-4501, hsa-miR-487a-3p, hsa-miR-3619-5p, hsa-miR-3194-5p, hsa-miR-302b-5p, hsa-miR-373-3p, hsa-miR-371a-3p, hsa-miR-300, hsa-miR-571,
hsa-miR-4659a-3p, hsa-miR-1244, hsa-miR-3118, hsa-miR-20a-5p, hsa-miR-6881-3p, hsa-miR-204-5p, hsa-miR-3124-3p, hsa-miR-590-5p, hsa-miR-4436b-3p, hsa-miR-6777-3p, hsa-miR-6820-3p, hsa-miR-3164, hsa-miR-6873-5p, hsa-miR-4712-3p, hsa-miR-211-5p, hsa-miR-6852-3p, hsa-miR-205-5p, hsa-miR-6830-3p, hsa-miR-424-5p, hsa-miR-760, hsa-miR-6510-5p, hsa-miR-100-5p, hsa-miR-103a-3p, hsa-miR-4704-3p, hsa-miR-3616-3p,
hsa-miR-6832-3p, hsa-miR-766-5p, hsa-miR-2114-5p, hsa-miR-4524b-5p, hsa-miR-3678-3p, hsa-let-7b-3p, hsa-miR-520h, hsa-miR-7-5p, hsa-miR-4778-3p, hsa-miR-1-3p, hsa-miR-376a-3p, hsa-miR-4279, hsa-miR-190a-3p, hsa-miR-511-5p, hsa-miR-152-3p, hsa-miR-185-5p, hsa-miR-138-5p, hsa-miR-29a-5p, hsa-miR-27a-5p, hsa-miR-548at-5p, hsa-miR-19a-3p, hsa-miR-4723-3p, hsa-miR-6752-3p, hsa-miR-6792-3p, hsa-miR-4795-5p,
hsa-miR-27b-3p, hsa-miR-410-3p, hsa-miR-374b-5p, hsa-miR-561-3p, hsa-miR-5011-5p, hsa-miR-302d-5p, hsa-miR-6132, hsa-miR-16-5p, hsa-miR-134-5p, hsa-miR-372-3p, hsa-miR-4666a-3p, hsa-miR-6838-5p, hsa-miR-510-5p, hsa-miR-17-5p, hsa-miR-511-3p, hsa-miR-6749-3p, hsa-miR-644a, hsa-miR-4287, hsa-miR-4656, hsa-miR-27a-3p, hsa-miR-32-5p

microRNA set: negative regulation of pathway-restricted SMAD protein phosphorylation (GO:0060394)
